# contractile fiber part

Organism: Homo sapiens
Source: Harmonizome dataset GO Cellular Component Annotations 2015
Set type: cellular component

Any constituent part of a contractile fiber, a fiber composed of actin, myosin, and associated proteins, found in cells of smooth or striated muscle. (Gene Ontology, GO_0044449)

Genes (188):
MYO18B TPM1 MYOM2 ANKRD2 ENO1 JPH2 TNNT2 KLHL41 MYOZ3 HABP4 TPM2 ACTN2 TMOD3 CACNA1D FLNC SYNPO2 LMOD3 MYL4 MYL1 ADRA1A CMYA5 TTN CACNA1C DAG1 IDO1
TRPC1 GLRX3 HRC HOMER1 ABRA LMAN1 DES TPM4 OBSCN SORBS2 ILK KCNE1 CASQ1 MYBPC3 RYR1 LRRC10 AKAP4 MYL11 MYH3 ACTA2 MYL3 SYNC TRIM54 MTM1 MYL12A
CAPN3 SLC4A1 PPP3CA PARVB LMOD2 ANKRD1 TNNT1 FKBP1A FBXO32 TNNC1 MYH13 ACTA1 CASQ2 MYH7 TIMP4 TNNI1 MYOM1 CSRP3 PDLIM3 PGM5 KRT8 NEXN SLC8A1 TNNC2 MYL2
FRG1 SDC4 RYR2 BMP10 TNNI3 MYH2 KAT2B FHL3 DMD FBXL22 SRI PPP2R5A NOS1AP CAVIN4 TMOD1 CTNNB1 KCNA5 SYNPO2L FHL2 TPM3 MYH6 SMPX TRIM32 MYL7 PLEC
FBP2 MYPN KCNN2 TNNI2 SPTBN1 FBXO22 FLNB ANK2 CFL2 ACTC1 IGFN1 MYOZ2 LDB3 MYL6B JPH1 TCAP NEB AHNAK PSEN1 NPNT JUP PPP3CB CAPZB PDE4B SCN3B
ALDOA NEBL MYH4 CACNA1S LMOD1 PDLIM5 SPTAN1 FXR1 MYH1 TMOD2 PAK1 SCN1A MYH8 MYOM3 MYLK2 ARHGEF25 KLHL40 DST NBR1 AHNAK2 ATP2B4 BAG3 TRIM63 ITGB1BP2 PALLD
FKBP1B S100A1 BIN1 ARF1 SYNE2 MYOT KRT19 MYH11 CRYAB VCL SYNM TMOD4 MYL12B SPHKAP SVIL OBSL1 SCN8A ACTN1 PSMA6 ACTN4 FHOD3 MYL5 TNNT3 ANK3 MYL9
DNAJB6 MMP2 HDAC4 ABCC9 PSEN2 PARVA SYNE1 HSPB1 XIRP2 FERMT2 KY CAV3 ANK1

Link: http://amigo.geneontology.org/amigo/term/GO:0044449
